Organism: Homo sapiens
Source: ChEA3 tissue library, hematopoietic
Content: genes co-expressed with the factor in samples of this tissue

Co-expressed genes (300):
DENND2A, CA5A, PLPP2, MYO15A, TLCD2, SSTR2, ERBB2, EFCAB3, FAM228B, IGHVII-30-43, HAMP, ZNF519, AP4S1, DACT3, ZNF554, ATCAY, PDP2, ADGRF1, MGAT4C, ACSS3, RIMS2, PDE4C, CYP3A5, ZFR2, TSPAN10,
MRPS17P1, CHST6, SCN3B, TRIM73, PCDHB1, KCNH6, ZNF793, KB-1980E6.2, ZNF382, RP11-286N22.8, SYTL2, PKD1L2, ARPIN, C4orf36, CCR4, RP11-536C10.3, CACNA1A, ADAMTSL3, RBM22P2, USHBP1, DRAXIN, ADAMTS4, DISP2, C2orf92, ZNF843,
STOML1, PSPN, GEMIN6, CHST12, CNDP1, ABCA9, SLC35E3, MIPOL1, DNAJC5G, PNLIPRP1, GREB1, PLA2G4C, WTIP, MARVELD3, MOBP, NR1I3, IFT22, C5AR2, SAG, C3orf70, BCAS4, RP11-111M22.2, P2RX5-TAX1BP3, SCRG1, OPRD1,
KCNJ6, FBXO48, SH2D3A, CYP3A43, BMPR1A, SLC25A53, EMP2, EFCAB12, GHR, TRMT9B, MPLKIP, CDKL5, PCDHA4, GAREM1, MOGAT3, TCF23, CYP27C1, COLEC12, GGT6, TACC2, RP11-15J23.1, CCDC90B, KIR3DX1, KCNE4, CFAP221,
TNFRSF9, ZNF556, RP11-457P14.6, DAPK2, PCDHB16, FGF13, IYD, ITIH5, ZNF774, LRRC74B, FBXO27, AC073065.3, ZNF483, ZNF713, TSLIG3C, FRRS1L, AJ239318.1, RP11-275O4.4, FAM221A, AC004866.3, DUX4L21, NPFFR1, AC005086.3, DNAAF1, HINFP,
RP11-424E7.6, RP11-1042B17.4, ETFBKMT, TMEM212, SOX13, RP11-289K10.1, SSU72P1, FER1L4, AP003068.18, SLC14A2, RP1-53C18.3, AC074375.1, FBLIM1, RP11-747H12.1, MORN3, AC002075.3, OR4C49P, NPVF, LIMK1, TYRO3, RP11-178H8.3, SSTR5, TMEM266, COL9A1, AACS,
AC007312.3, AC110926.4, HAP1, SLC24A2, AC009477.7, CYP4F8, CATSPERG, MYH7B, OR8F1P, PDE6A, FITM2, IFNA17, SLC7A15P, RP11-34H11.6, KIF6, TRABD2A, CAMK2B, DENND2C, SLC30A4, DRC8, ZNF385C, ANKS1B, RNF11P2, SLC1A6, ACOT11,
TEX9, CFAP74, MOCS3, CTC-471J1.10, GLB1L3, CALHM5, PRKN, STPG1, CHST5, USP9YP23, HCAR1, SPIRE2, ATP6V1G3, CDC20B, CCL16, HYAL4, WDPCP, RP11-521A24.1, TRIM72, SYNPO2L, FAM166AP7, ANKS4B, SYT5, TFAP4, AP1S2P1,
ATP6V0D2, MDS2, ADGRG2, ZNF716, SLC7A14, MAGI2, OPA3, IZUMO2, CCDC30, LRTOMT, NRDE2, SLC25A16, DAP3P2, PTPN3, SCD5, CYP4F11, GPR157, AC156455.2, ASPA, DNAL1, TIPE3, RP11-98P2.1, ZNF383, RP11-179H18.8, FBXL18,
SLITRK2, PGBD4, RP11-551L14.4, GTF2IRD1, GJC1, DSG3, RAD51D, CFAP251, RILPL1, DOCK8-AS1, SPATA6L, CA6, RERG, INSL6, SLC28A2, KRTAP12-3, RFTN2, TERB1, GALR1, SLC12A8, SULT2A1, AC016712.1, MARK2P6, TOGARAM2, SCIN,
AMN1, SLC47A1, PEX26, HOGA1, SLC29A4, GJA10, VSTM4, RPAP2, AP002962.1, ZBTB8A, HSPA4L, SYP, RP11-1H8.4, YWHAQP5, EFCAB5, PDCD6IPP2, LASP1NB, KSR2, SHISA9, LA16C-349E11.1, PGBD5, CDH13, BCL2L14, GP2, HMGB1P39,
GRIA3, SLC60A2, STAP2, GRM6, KCTD19, GSDMA, ZNF283, RPLP0P2, ZNF114, CYP2B7P, SLC16A10, C8orf34, ARHGAP28, RP11-586D19.1, SAMD5, GTF2IRD2, STMND1, WNT9B, KCNB1, INTU, GPR85, LGI1, ANKRD62, ZSWIM1, NLRP4

Transcription factor: ZBTB8B (zinc finger and BTB domain containing 8B)
